Organism: Homo sapiens
Source: Enrichr library Elsevier Pathway Collection
Set type: genes taking part in a curated pathway
Resource: http://www.transgene.ru/disease-pathways/

Genes (57):
VEGFC FLT4 RAD51 ERBB2 FGF8 JAG1 APAF1 BARD1 MLH1 KDR STAT3 TP53 ATM FLT1 RPS6KB1 BCL2L1 CASP9 BRCA1 MSLN LPAR3 VEGFA MSH6 MAPK1 SRC MAPK3
MAPK8 PIK3CA PPP2R1A FOS VEGFD RAD51C JUN MSH2 FGF2 EGFR CTNNB1 BRCA2 MUC16 LPAR2 MAP2K4 BCL2 NRG1 NTRK2 MYC CCNE1 NOTCH3 MTOR MET BAX NCOA3
GSK3B MSH3 AKT1 HRAS BRAF MDM2 RAF1

Set: Proteins Involved in High-Grade Serous Ovarian Carcinoma
